Organism: Caenorhabditis elegans
Source: WormBase anatomy annotations
Further genes annotated only to more specific terms: 901

Genes expressed here (19):
- ssp-16 (Sperm-specific class P protein 16): WBPaper00035199
- odc-1 (Ornithine decarboxylase): WBPaper00024333
- egl-5 (Homeobox protein egl-5): partial, WBPaper00003426
- fkh-6 (Forkhead transcription factor fkh-6): WBPaper00055988
- ins-31 (INSulin related): WBPaper00026629
- Y6D1A.3 (pseudo): enriched, WBPaper00031903
- clec-197 (C-type lectin domain-containing protein): WBPaper00026629
- cnb-1 (EF-hand domain-containing protein;Protein phosphatase 2B regulatory subunit cnb-1): WBPaper00005483
- cyb-3 (G2/mitotic-specific cyclin-B3): partial, WBPaper00051501
- ketn-1 (Kettin homolog): WBPaper00003940
- exo-3 (DNA-(apurinic or apyrimidinic site) endonuclease;exodeoxyribonuclease III): WBPaper00046543
- cyb-1 (G2/mitotic-specific cyclin-B1): partial, WBPaper00051501
- F01D4.5 (PHD-type domain-containing protein): WBPaper00056718
- old-1 (Tyrosine-protein kinase receptor old-1): partial, WBPaper00004896
- stam-1 (Signal transducing adapter molecule 1): WBPaper00030801
- mpz-3 (PDZ domain-containing protein): WBPaper00035199
- pmr-1 (Calcium-transporting ATPase): WBPaper00024915
- smz-1 (PDZ domain-containing protein): WBPaper00035199
- apn-1 (Apurinic-apyrimidinic endonuclease): WBPaper00046543

Genes expressed here: WBPaper00026617 (47):
msp-10 msp-113 msp-142 msp-152 msp-19 msp-24 msp-29 msp-3 msp-31 msp-32 msp-33 msp-36 msp-37 msp-38 msp-40 msp-41 msp-42 msp-45 msp-46 msp-47 msp-48 msp-49 msp-50 msp-51 msp-52
msp-53 msp-54 msp-55 msp-56 msp-57 msp-58 msp-59 msp-60 msp-61 msp-62 msp-63 msp-64 msp-65 msp-70 msp-71 msp-72 msp-74 msp-76 msp-77 msp-78 msp-79 msp-81

Structure: male gonad
gonad of a male animal, produces sperm.
Identifier: WBbt:0006794
Parent terms: is a gonad
Child terms with annotated genes: linker cell (41); vas deferens (24); male distal tip cell (845); seminal vesicle (7)
